Organism: Rattus norvegicus
Source: Rat Genome Database disease ontology annotations
Evidence codes: IDA direct assay; IEP expression pattern; ISO sequence orthology

Genes annotated directly (5):
- Cd40lg (CD40 ligand): treatment, IDA PMID:23820408
- Gstp1 (glutathione S-transferase pi 1): IEP PMID:22576464
- Idh1 (isocitrate dehydrogenase (NADP(+)) 1): severity, ISO PMID:31121195
- Mir192 (microRNA 192): ISO PMID:26456596
- Mir21 (microRNA 21): ISO PMID:26456596

Disease: Cholangiofibrosis
Any pathological condition where fibrous connective tissue invades the bile duct, usually as a consequence of inflammation or other injury.
Identifier: DOID:9005837
Synonyms: biliary duct fibrosis; biliary sclerosis; fibrosis of bile duct
Parent terms: is a bile duct disease; is a Fibrosis
